Compound: PD226318
Species: Homo sapiens
Database: Probes & Drugs

Targets (6):
- APAF1 (apoptotic peptidase activating factor 1): biochemical pActivity 5.16
- DNAB: biochemical pActivity 5.43
- KMT2A (lysine methyltransferase 2A): biochemical pActivity 4.6
- MEN1 (menin 1): biochemical pActivity 4.6
- RAD51 (RAD51 recombinase): biochemical pActivity 4.57
- RORC (RAR related orphan receptor C): biochemical pActivity 4.88
